Set: Primary sclerosing cholangitis
Species: Homo sapiens
Database: Enrichr library Rare Diseases GeneRIF ARCHS4 Predictions
Set type: genes associated with a disease
Resource: https://www.ncbi.nlm.nih.gov/gene/about-generif

Genes (200):
TYMP, C2, HCK, NADK, STXBP2, HLA-A, ARHGEF1, SLC43A2, HLA-DRB1, LRCH4, LCP1, MGAT1, AOAH, DENND1C, RAPGEF1, PPM1M, IL6R, LILRB1, CEBPB, ARHGAP30, SIGLEC9, CCL15-CCL14, EHD1, RASSF5, KHNYN,
GAK, AMPD3, LILRA6, NCF1B, RXRA, TNFRSF1A, FBRS, NBEAL2, TRAF1, LSP1, MAPKAPK2, IFNGR2, EFHD2, VSIR, CASP5, PTAFR, TNIP1, SECTM1, PILRA, MVP, DTX3L, FURIN, MAN2B1, SHFL, GRN,
TNFSF10, TNFAIP2, NCF1C, OSCAR, IL17RA, STAT6, ARSA, ARHGAP4, MPEG1, MX2, TEP1, SUN2, C5AR1, OGFR, ELF4, TLR2, CYBA, PPP1R18, PRKCD, WAS, HLA-C, SQOR, AKNA, TNFRSF14, ANXA11,
DNM2, MYO1G, ALOX5, LRP10, LRRC25, CTDSP1, KLF13, UNC93B1, SH3BP1, ADA2, NOD2, LRG1, PLCB2, DHX58, TRAPPC14, PIK3AP1, ELL, TLR8, PARP10, LGALS9, CSF2RB, GNAI2, HELZ2, STX11, ADGRE5,
VASP, CD53, IL10RA, NFKB1, TNFRSF1B, LAPTM5, HLA-E, IL4R, KCNQ1, PTPN6, NLRC5, IRF9, LYN, SUSD6, PARP14, GPSM3, CSK, APOL6, TAP1, MAP3K11, TOM1, ACSL5, RNF19B, LITAF, AQP9,
PIM3, IL13RA1, ZNFX1, NCF2, PLEKHO2, NFAM1, TICAM1, GBP2, MYD88, RPS6KA1, PSD4, GMIP, SMAP2, CYTH1, TGFB1, THEMIS2, SLC12A9, CCDC88B, GRK2, CD4, SLC15A3, ADAM8, HCLS1, BCL3, TMEM127,
ARRB2, CDC42SE1, FGR, ADGRE2, TCIRG1, CORO1A, ADORA2A, LILRB2, PIK3R5, RIN3, SPI1, TRIM25, NFKB2, NINJ1, ACSL1, ARHGAP27, MYO9B, SBNO2, IRF5, RELB, ITGAX, ZC3H12A, NCF1, CTSS, SIPA1,
OAS1, FMNL1, HLA-B, MAPK13, TFEB, CTSZ, AP5B1, ARHGAP45, PARP12, LILRB3, TYK2, WIPF1, CYTH4, EHBP1L1, FCGRT, ARAP1, TMBIM1, ANPEP, RHOG, CTSH, MYO1F, IRF1, LCP2, STK40, APOBR
